Gene set: Esophageal Atresia
Species: Homo sapiens
Database: Enrichr library GeDiPNet 2023
Set type: genes associated with a disease
Resource: http://gedipnet.bicnirrh.res.in/

Genes (24):
CHD7, SEMA3E, DYNC2H1, WDR35, DYNC2I1, OTX2, SIX6, SOX2, HESX1, ITGB4, ITGA6, MYCN, RMRP, FGFR2, PLEC, IFT80, ARNT2, SOX3, FANCB, DYNC2I2, ERCC4, PROKR2, FGFR1, PAH
